microRNA set: Rnf214
Species: Mus musculus
Database: miEAA, miRTarBase mature

microRNAs (3):
- mmu-miR-124-3p
- mmu-miR-15a-5p
- mmu-miR-340-5p
